Pbrm1 (polybromo 1)
Mus musculus, RegNetwork

Targets (8):
- Esrrb (estrogen related receptor, beta)
- Kdm4a (lysine (K)-specific demethylase 4A)
- Kdm4b (lysine (K)-specific demethylase 4B)
- Kdm4c (lysine (K)-specific demethylase 4C)
- Nanog (Nanog homeobox)
- Pou5f1 (POU domain, class 5, transcription factor 1)
- Smarca2 (SWI/SNF related BAF chromatin remodeling complex subunit ATPase 2)
- Smarca4 (SWI/SNF related, matrix associated, actin dependent regulator of chromatin, subfamily a, member 4)
